Relations of Homo sapiens IRX2-DT in MSigDB transcription factor motif sets, through Pathway Commons

IRX2-DT has its expression controlled by ALX1; EGR1; EGR2; EGR3; MAX; MYC; NHLH1; PAX4; POU2F1; POU3F1; SMAD1; TCF3; TRAF4; VSX1.